# membrane raft

Organism: Rattus norvegicus
Source: Gene Ontology annotations
Aspect: cellular component
Evidence codes: EXP inferred from experiment; IBA biological aspect of ancestor; IDA direct assay; IEA electronic annotation; IMP mutant phenotype; ISO sequence orthology; ISS sequence or structural similarity

Any of the small (10-200 nm), heterogeneous, highly dynamic, sterol- and sphingolipid-enriched membrane domains that compartmentalize cellular processes. Small rafts can sometimes be stabilized to form larger platforms through protein-protein and protein-lipid interactions.

Genes annotated directly (68):
- Adcy8 (adenylate cyclase 8): located in, IDA PMID:16258073; IDA PMID:19158400; EXP PMID:19171672; IDA PMID:22494970; 1 more
- Prom2 (prominin 2): colocalizes with, IDA PMID:17109118
- Eno1 (enolase 1): located in, IDA (part of hippocampal neuron) PMID:14499952
- Rtn4rl2 (reticulon 4 receptor-like 2): located in, IDA PMID:15673660; IEA; ISO
- Asah2 (N-acylsphingosine amidohydrolase 2): colocalizes with, IDA PMID:11328816 | located in, IEA; ISO
- Lamp2 (lysosome associated membrane protein 2): colocalizes with, IMP (part of lysosomal membrane; part of liver) PMID:20797626
- Mag (myelin-associated glycoprotein): located in, EXP PMID:16998591; IEA
- Cd48 (Cd48 molecule): is active in, ISO | located in, ISS; IEA; ISO
- Cd24 (CD24 molecule): is active in, IBA | located in, ISS; ISO; ISS PMID:11313396
- Fas (Fas cell surface death receptor): is active in, IBA | located in, ISS; IEA; ISO
- Baalc (BAALC binder of MAP3K1 and KLF4): located in, EXP PMID:15659234; IEA
- Nfam1 (NFAT activating protein with ITAM motif 1): is active in, IBA | located in, ISO
- Ghsr (growth hormone secretagogue receptor): located in, ISS (part of T cell); IEA; ISO
- Cd44 (CD44 molecule): is active in, ISO
- Cd14 (CD14 molecule): is active in, IBA | located in, ISS; IEA; ISO
- Hspa1b (heat shock protein family A (Hsp70) member 1B): located in, IDA (part of hippocampal neuron) PMID:14499952
- Atp5f1a (ATP synthase F1 subunit alpha): located in, IDA (part of hippocampal neuron) PMID:14499952
- Tubb5 (tubulin, beta 5 class I): located in, IDA (part of hippocampal neuron) PMID:14499952
- Tuba1c (tubulin, alpha 1C): located in, IDA (part of hippocampal neuron) PMID:14499952; IEA
- Tuba1b (tubulin, alpha 1B): located in, IDA (part of hippocampal neuron) PMID:14499952; IEA
- Mlc1 (modulator of VRAC current 1): located in, IDA PMID:19931615
- Park7 (Parkinsonism associated deglycase): located in, EXP PMID:23847046; IEA; ISO
- Prima1 (proline rich membrane anchor 1): located in, IDA PMID:20147288
- Lamtor1 (late endosomal/lysosomal adaptor, MAPK and MTOR activator 1): located in, IDA PMID:19177150; IEA
- Kcna3 (potassium voltage-gated channel subfamily A member 3): located in, IDA PMID:18218624
- Tex101 (testis expressed 101): located in, EXP PMID:11809740; IEA; ISO
- Slc25a4 (solute carrier family 25 member 4): located in, IDA (part of hippocampal neuron) PMID:14499952
- Rtn4r (reticulon 4 receptor): located in, IDA PMID:15673660; IEA; ISO
- Fyn (FYN proto-oncogene, Src family tyrosine kinase): colocalizes with, IEA | is active in, ISO | located in, IEA; ISO
- Tgfbr2 (transforming growth factor, beta receptor 2): located in, IDA PMID:17878231; ISS; IEA; ISO
- Gp6 (glycoprotein 6): is active in, IEA; ISO
- Ppt1 (palmitoyl-protein thioesterase 1): located in, ISO; ISS PMID:8895569
- Actb (actin, beta): located in, IDA (part of hippocampal neuron) PMID:14499952
- Trpm8 (transient receptor potential cation channel, subfamily M, member 8): located in, EXP PMID:19176480; IEA; ISO
- Chp1 (calcineurin-like EF-hand protein 1): is active in, ISO
- Pllp (plasmolipin): located in, IDA PMID:12871592
- Atp5f1b (ATP synthase F1 subunit beta): located in, IDA (part of hippocampal neuron) PMID:14499952
- Plscr1 (phospholipid scramblase 1): located in, IDA PMID:18579528; ISO
- Dapk3 (death-associated protein kinase 3): located in, IDA PMID:21172653
- Zap70 (zeta chain of T cell receptor associated protein kinase 70): colocalizes with, IEA | located in, ISO
- Capn2 (calpain 2): colocalizes with, ISS; IEA | located in, ISO
- Tuba1a (tubulin, alpha 1A): located in, IDA (part of hippocampal neuron) PMID:14499952; IEA
- Gprc5b (G protein-coupled receptor, class C, group 5, member B): is active in, ISO | located in, ISO
- Il6st (interleukin 6 cytokine family signal transducer): is active in, ISO
- Unc5a (unc-5 netrin receptor A): located in, EXP PMID:18582460; IEA
- Ache (acetylcholinesterase): located in, IDA PMID:20147288
- Gp2 (glycoprotein 2): located in, EXP PMID:11853552; IEA
- Myo1c (myosin 1C): located in, IDA (part of renal glomerulus) PMID:21402783; ISO
- Tnfrsf1a (TNF receptor superfamily member 1A): is active in, IBA | located in, ISO
- Unc5b (unc-5 netrin receptor B): located in, EXP PMID:18582460; IDA PMID:21172653; IEA
- Tgfbr1 (transforming growth factor, beta receptor 1): located in, IDA PMID:17878231; ISS; IEA; ISO
- Cav2 (caveolin 2): located in, IDA PMID:18162583; ISO
- Anxa2 (annexin A2): located in, IDA (part of hippocampal neuron) PMID:14499952; ISO
- Adcy2 (adenylate cyclase 2): located in, IDA PMID:18164588
- Hyal2 (hyaluronidase 2): is active in, ISO | located in, IDA PMID:21740893; ISO
- Cnr1 (cannabinoid receptor 1): located in, ISO | part of, IDA PMID:21895628
- Hmgb1 (high mobility group box 1): located in, IDA (part of hippocampal neuron) PMID:14499952
- Prnp (prion protein): colocalizes with, ISS | is active in, IBA | located in, IEA; ISO
- Lamtor1l1 (late endosomal/lysosomal adaptor, MAPK and MTOR activator 1 like 1): located in, IDA PMID:19177150; IEA
- Hspa1a (heat shock protein family A (Hsp70) member 1A): located in, IDA (part of hippocampal neuron) PMID:14499952
- Slc9a1 (solute carrier family 9 member A1): is active in, ISO | located in, IEA; ISO
- Eno2 (enolase 2): located in, IDA (part of hippocampal neuron) PMID:14499952
- Gja1 (gap junction protein, alpha 1): located in, IDA PMID:18162583; ISO
- Cav1 (caveolin 1): located in, IDA PMID:18162583; ISS; IEA; ISO
- Mal (mal, T-cell differentiation protein): is active in, IEA; ISO | located in, ISO
- Slc25a5 (solute carrier family 25 member 5): located in, IDA (part of hippocampal neuron) PMID:14499952
- Thy1 (Thy-1 cell surface antigen): is active in, IBA | located in, IDA (part of hippocampal neuron) PMID:14499952; IEA; ISO
- Kirrel1 (kirre like nephrin family adhesion molecule 1): located in, IDA (part of renal glomerulus) PMID:21402783

Genes annotated directly: located in, IEA; ISO (46):
Abca1 Arid3c Atp2b4 Btk Card11 Cav3 Cavin2 Cd36 Cd36l1 Cd79a Clip3 Cln3 Dag1 Dmd Dpp4 Ephb1 Fyb2 Itgb2 Jak2 Kcna5 Ldhb LOC134486712 Lrp6 Lrrk2 Lyn
Mme Npc1 Nphs2 P2rx1 Psen1 Rap2b Rit2 Slc2a1 Slc2a4 Slc6a3 Slc6a4 Smurf2 Stac2 Stoml1 Stoml3 Tlr1 Tlr2 Tlr6 Tnf Tnfrsf11a Traf2

Genes annotated directly: located in, ISS; IEA; ISO (28):
- Pecam1 (platelet and endothelial cell adhesion molecule 1)
- Pdpn (podoplanin)
- Bace1 (beta-secretase 1)
- Ntsr1 (neurotensin receptor 1)
- Efnb1 (ephrin B1)
- Slc39a6 (solute carrier family 39 member 6)
- Ikbkb (inhibitor of nuclear factor kappa B kinase subunit beta)
- Adgrg1 (adhesion G protein-coupled receptor G1)
- Stoml2 (stomatin like 2)
- Inpp5d (inositol polyphosphate-5-phosphatase D)
- Plpp1 (phospholipid phosphatase 1)
- Ptprc (protein tyrosine phosphatase, receptor type, C)
- Sdcbp (syndecan binding protein)
- Abcb4 (ATP binding cassette subfamily B member 4)
- Taok3 (TAO kinase 3)
- Plpp3 (phospholipid phosphatase 3)
- Plcg2 (phospholipase C, gamma 2)
- Gab2 (GRB2-associated binding protein 2)
- Rtn4rl1 (reticulon 4 receptor-like 1)
- Pi4k2a (phosphatidylinositol 4-kinase type 2 alpha)
- Bcl10 (BCL10, immune signaling adaptor)
- Kcnq1 (potassium voltage-gated channel subfamily Q member 1)
- Flot1 (flotillin 1)
- Kcne1 (potassium voltage-gated channel subfamily E regulatory subunit 1)
- Vdac1 (voltage-dependent anion channel 1)
- Emp2 (epithelial membrane protein 2)
- Faim2 (Fas apoptotic inhibitory molecule 2)
- Dll1 (delta like canonical Notch ligand 1)

Genes annotated directly: located in, ISO (66):
Adam17, Adam1a, Adam3, Ahnak, Angpt1, Anxa13, Arid3a, Cavin1, Cd177, Cd19, Cd209d, Cd55, Cripto, Ctsd, Dlg1, Eeig1, Egfr, Erlin2, Flot2, Furin, Glipr1l1, Grip1, Hk1, Hpse, Icam1,
Itgal, Itgam, Itgb1, Itln1, Kdr, Lat2, Lck, Ly6k, Mal2, Mall, Mapt, Myadm, Nos1, Pgk1, Pikfyve, Ppp2r1b, Prss8, Prtn3, Rab5a, Rab5al1, Rftn1, Rhoq, S100a10, Sele, Serpinh1,
Sgca, Slc1a1, Slc1a2, Spam1, Stom, Stx12, Stx2, Synj2, Tek, Tnfrsf10b, Tnfrsf1b, Tnr, Trpc1, Trpc4, Vcl, Vdac2

Genes annotated directly: located in, IEA (12):
- Efhd2 (EF-hand domain family, member D2)
- Podxl (podocalyxin-like)
- Bst2 (bone marrow stromal cell antigen 2)
- Cd36l2 (CD36 molecule like 2)
- Tuba3b (tubulin, alpha 3B)
- Tuba8 (tubulin, alpha 8)
- ENSRNOG00000069013
- Olr1 (oxidized low density lipoprotein receptor 1)
- Tuba3a (tubulin, alpha 3A)
- Tuba1a-ps1 (tubulin, alpha 1A, pseudogene 1)
- Tlr10 (toll like receptor 10)
- Tuba4a (tubulin, alpha 4A)

Genes annotated directly: is active in, IBA (4):
Dlc1, Cbl, Cblc, Cblb

Genes annotated directly: is active in, IBA | located in, IEA; ISO (4):
App, Cd4, Cln6, Pag1

Genes annotated directly: located in, ISS; ISO (12):
- Akap5 (A-kinase anchoring protein 5)
- Orai1 (ORAI calcium release-activated calcium modulator 1)
- Gpc1 (glypican 1)
- Gpm6b (glycoprotein m6b)
- Sorbs1 (sorbin and SH3 domain containing 1)
- Tpp1 (tripeptidyl peptidase 1)
- Arc (activity-regulated cytoskeleton-associated protein)
- Cxadr (CXADR cell adhesion molecule)
- Ppp2ca (protein phosphatase 2 catalytic subunit alpha)
- Sulf1 (sulfatase 1)
- Shh (sonic hedgehog signaling molecule)
- Abcg2 (ATP binding cassette subfamily G member 2)

Genes annotated directly: located in, ISS; IEA (4):
- Kcne3 (potassium voltage-gated channel subfamily E regulatory subunit 3)
- Lypd6 (Ly6/Plaur domain containing 6)
- Cd244l1 (CD244 molecule like 1)
- S1pr1 (sphingosine-1-phosphate receptor 1)

Shown not to apply (2):
- Lax1 (lymphocyte transmembrane adaptor 1): located in, ISO
- Rap1b (RAP1B, member of RAS oncogene family): located in, ISO

Further genes annotated to more specific terms (111):
AABR07054614.1, Adcyap1r1, Add2, Adra1a, Adra1b, Adrb2, Adtrp, Akap6, Aqp1, Atp1a1, Atp1a2, Atp1b1, Atp1b3, Bmpr1a, Bmpr2, Cacna1c, Cacna1h, Calhm1, Cavin3, Cavin4, Cd8a, Cdh1, Cdh13, Cdh15, Cdh2,
Chrna3, Chrna7, Chrnb2, Cntnap2, Coro1c, Ctnna1, Ctnnb1, Ctnnd1, Ctsb, Drd1, Efna5, Ehd2, ENSRNOG00000067941, Entpd1, Erbb4, Ezr, F2r, Faslg, Fxyd1, Gdpd5, Gnaq, Grk2, Has2, Hck, Hdac6,
Hmox1, Hsp90aa1, Htr2a, Igf1r, Insr, Irs1, Kcnd2, Kcnd3, Kcnma1, Kif18a, Lcp2, Ldlr, Lipe, Lrp4, Lrp8, Lypd10l1, Lypd4, Mapk1, Mapk3, Ms4a1, Ms4a4a, Myo1a, Myo1d, Myof, Neu3,
Nlk, Nos1ap, Nos3, P2ry12, Pacsin2, Pld2, Plpp2, Plvap, Popdc1, Prkaca, Prkar1a, Prkar2a, Ptch1, Ptgis, Ptgs2, Ptpn11, Rangrf, Reck, Scarb1, Scn5a, Selplg, Skap1, Slc22a6, Slc27a1, Slc2a3,
Slc5a7, Slc6a14, Smo, Smpd2, Src, Stim1, Tfpi, Trabd2b, Trem2, Tsc2, Vdr

Identifier: GO:0045121
Synonyms: lipid raft
Parent terms: is a membrane microdomain
Child terms with annotated genes: plasma membrane raft (153)
